GO term: signaling receptor activity
Species: Rattus norvegicus
Database: Gene Ontology annotations
Description: Receiving a signal and transmitting it in the cell to initiate a change in cell activity. A signal is a physical entity or change in state that is used to transfer information in order to trigger a response.
Identifier: GO:0038023
Synonyms: receptor activity involved in signal transduction; signalling receptor activity
Parent terms: is a molecular transducer activity
Child terms with annotated genes: phorbol ester receptor activity (3); peptide receptor activity (127); nuclear receptor activity (57); transmembrane signaling receptor activity (2290); cell adhesion receptor activity (9); neurotrophin receptor activity (4); photoreceptor activity (9); coreceptor activity (49); protein-hormone receptor activity (22); urokinase plasminogen activator receptor activity (1); neurotransmitter receptor activity (96); pattern recognition receptor activity (61); corticotropin-releasing hormone receptor activity (2); advanced glycation end-product receptor activity (1); 4-hydroxybutyrate receptor activity (1); thrombospondin receptor activity (7); immune receptor activity (145)
Aspect: molecular function
Further genes annotated only to more specific terms: 2288
Evidence codes: IBA biological aspect of ancestor; IDA direct assay; IEA electronic annotation; IGI genetic interaction; IMP mutant phenotype; ISO sequence orthology; ISS sequence or structural similarity

Genes annotated directly (12):
- Clec4e (C-type lectin domain family 4, member E): enables, ISO; ISS PMID:18776906
- Fzd4 (frizzled class receptor 4): enables, IGI with UniProtKB:Q61088 (occurs in hippocampal neuron; part of Wnt signaling pathway) PMID:25424568; IEA; ISO
- Gfra1 (GDNF family receptor alpha 1): enables, IEA; IBA
- Gfral (GDNF family receptor alpha like): enables, IEA; IBA
- Gria2 (glutamate ionotropic receptor AMPA type subunit 2): enables, IDA PMID:11348590; IEA
- Grin1 (glutamate ionotropic receptor NMDA type subunit 1): enables, IEA; IBA
- Nlgn1 (neuroligin 1): enables, IDA PMID:15797875
- Nlgn3 (neuroligin 3): enables, IDA PMID:15797875; IBA
- Notch3 (notch receptor 3): enables, IEA; ISS; ISO
- Olr59 (olfactory receptor 59): enables, ISS; IEA; ISO
- Rtn4r (reticulon 4 receptor): enables, IMP PMID:15673660
- Rtn4rl2 (reticulon 4 receptor-like 2): enables, IMP PMID:15673660; ISS; IBA; ISO

Genes annotated directly: enables, IEA (107):
AC107331.1 Amhr2 Antxr2 Antxrl1 Antxrl2 Antxrl3 Atp6ap2 Cd7 Eda2r Gfra2 Gfra3 Gfra4 Ghsr Gria1 Gria3 Gria4 Grid1 Grid2 Grik1 Grik2 Grik3 Grik4 Grik5 Grin2a Grin2b
Grin2c Grin2d Grin3a Grin3b Gucy2d Igf2r Il10rb Lepr Lyve1 Nlrp6 Notch1 Notch2 Notch4 Ogfr Ogfrl1 Olr193 Or51a10 Or51a25 Or51a25b Or51a25bl1 Or51a39 Or51a41 Or51a42 Or51a7 Or51a7b
Or51aa2 Or51ab3 Or51ac3 Or51af1 Or51ag1 Or51ah3 Or51b17 Or51b4 Or51b4b Or51b6 Or51b6b Or51d1 Or51e1 Or51f1 Or51f1f Or51f1g Or51f2 Or51f23c Or51f4 Or51f5 Or51g1 Or51g2 Or51h1 Or51h5 Or51i1
Or51i2 Or51k1 Or51k2 Or51k7 Or51l1 Or51l14 Or51p1 Or51q1 Or51q1d Or51q1e Or51r1 Or51s1 Or51t1 Or51v14 Or51v8 Or51v8b Or56a3b Or56a5 Or56b2 Or56b2b Or56b2k Or56b6 Or56b6b Osmr Ppard
Procr Snx29 Stra6 Stra6l Tgfbr2 Tnfrsf13c Tnfrsf19

Genes annotated directly: enables, IBA; IEA; ISO (9):
- Adipor2 (adiponectin receptor 2)
- Sucnr1 (succinate receptor 1)
- Lrrc19 (leucine rich repeat containing 19)
- Klrb1 (killer cell lectin-like receptor subfamily B member 1)
- Izumo1r (IZUMO1 receptor, JUNO)
- Sigmar1 (sigma non-opioid intracellular receptor 1)
- Amot (angiomotin)
- Adipor1 (adiponectin receptor 1)
- Cd93 (CD93 molecule)

Genes annotated directly: enables, IBA (66):
Psg19, Itga2b, Itgae, Tlr11, Klra1, Tlr10, Ceacam9, Lingo4, Elfn1, LOC120098290, Itgav, Lrrn2, Lrrtm1, Lrig2, Folr2, Tsku, Klra5, Lrrn1, Lrrc17, Tlr3, Vasn, Klra4, Slamf6, Itgax, F5,
Lrrtm4, Itga10, LOC102550682, Slamf7, Chadl, Itgad, Itgal, ENSRNOG00000066920, Elfn2, Dcbld2, Ceacam12, Tlr1, Ly49s4, Itga9, Oxgr1, Ceacam15l1, Tlr2, B430306N03Rikl, Tril, Lrrn3, Igfals, Lrrc3b, Itga1, Itga7, Rtbdn,
Ly49s5, Lrrtm3, Ly49s6, Klrb1a, Ncr2l1, Cd244l1, Ceacam3, Itga2, Ceacam11, Chad, Cd2, Slamf9, Folr1, Itga4, Ly49s7, Lrig1

Genes annotated directly: enables, IEA; IBA; ISO (6):
- Btla (B and T lymphocyte associated)
- Cd200r1l (CD200 receptor 1-like)
- Pvrig (PVR related immunoglobulin domain containing)
- Cd200r1 (CD200 receptor 1)
- Slamf1 (signaling lymphocytic activation molecule family member 1)
- Tnfrsf9 (TNF receptor superfamily member 9)

Genes annotated directly: enables, ISO (27):
Atrn, Cd226, Cd300a, Cd36, Cd36l1, Cd44, Cr2, Dag1, Erbb3, Fpr2, Fpr3, Icos, Itgb1, Jmjd6, Klre1, LOC134486712, Neo1, Pdcd1, Prtg, Ror1, Selp, Tex264, Thbd, Tlr4, Tnfrsf13b,
Tnfrsf1a, Vpreb1a

Genes annotated directly: enables, IEA; ISO (22):
- Amfr (autocrine motility factor receptor)
- Antxr1 (ANTXR cell adhesion molecule 1)
- Avpr2 (arginine vasopressin receptor 2)
- Bsg (basigin)
- Cd38 (CD38 molecule)
- Cd40 (CD40 molecule)
- Edar (ectodysplasin-A receptor)
- Ephb2 (Eph receptor B2)
- Igsf8 (immunoglobulin superfamily, member 8)
- Itga5 (integrin subunit alpha 5)
- Nectin1 (nectin cell adhesion molecule 1)
- P2rx7 (purinergic receptor P2X 7)
- Pear1 (platelet endothelial aggregation receptor 1)
- Plxnb2 (plexin B2)
- Ppara (peroxisome proliferator activated receptor alpha)
- Prnp (prion protein)
- Robo4 (roundabout guidance receptor 4)
- Sema4d (semaphorin 4D)
- Sqstm1 (sequestosome 1)
- Tek (TEK receptor tyrosine kinase)
- Tigit (T cell immunoreceptor with Ig and ITIM domains)
- Trem2 (triggering receptor expressed on myeloid cells 2)

Genes annotated directly: enables, IBA; ISO (6):
Ager, Klrb1b, Klrb1f, Klrk1, Slamf8, Treml2

Genes annotated directly: enables, ISS; ISO (4):
Cxcr3, Pla2r1, Rtn4rl1, Tshr
